# 3'-5' exonuclease activity

Organism: Caenorhabditis elegans
Source: Gene Ontology annotations
Aspect: molecular function
Evidence codes: IDA direct assay; IEA electronic annotation; ISS sequence or structural similarity; NAS non-traceable author statement

Catalysis of the hydrolysis of ester linkages within nucleic acids by removing nucleotide residues from the 3' end.

Genes annotated directly (4):
- crn-4 (3'-5' exonuclease crn-4): enables, IDA PMID:18981218; ISS PMID:12718884
- crn-5 (Exosome complex component RRP46 homolog): enables, ISS PMID:12718884
- mrt-1 (5' exonuclease Apollo): enables, IDA PMID:19779462
- ZK1098.3 (uncharacterized protein): enables, IDA PMID:41183359; IEA

Genes annotated directly: enables, IEA (8):
W02F12.4 K05G3.1 mut-7 Y17G7B.12 W04A8.4 egal-1 crn-3 Y57A10A.13

Complexes and other annotated entities (1):
- Checkpoint clamp complex: enables, NAS PMID:12445383

Further genes annotated to more specific terms (20):
- apn-1 (Apurinic-apyrimidinic endonuclease)
- C08B6.8 (Exonuclease domain-containing protein;putative oligoribonuclease)
- exo-3 (DNA-(apurinic or apyrimidinic site) endonuclease;exodeoxyribonuclease III)
- M02B7.2 (Exonuclease domain-containing protein)
- pole-1 (DNA polymerase epsilon catalytic subunit)
- polg-1 (DNA-directed DNA polymerase)
- panl-2 (PolyA-specific ribonuclease subunit panl-2)
- eri-1 (3'-5' exonuclease eri-1)
- pde-12 (Endonuclease/exonuclease/phosphatase domain-containing protein)
- R02D3.8 (Exonuclease domain-containing protein)
- ccr-4 (poly(A)-specific ribonuclease)
- pnpt-1 (polyribonucleotide nucleotidyltransferase)
- dis-3 (putative exosome complex exonuclease RRP44)
- ccf-1 (CCR4-NOT transcription complex subunit 7)
- pold-1 (DNA polymerase delta catalytic subunit)
- parn-1 (3'-5' exoribonuclease parn-1)
- mrt-2 (Cell cycle checkpoint protein RAD1 homolog mrt-2)
- mre-11 (Double-strand break repair protein mre-11)
- parn-2 (Target of EGR1 protein 1)
- disl-2 (DIS3-like exonuclease 2)

Identifier: GO:0008408
Synonyms: 3'-5'-exonuclease activity
Parent terms: is a exonuclease activity
Child terms with annotated genes: 3'-5'-RNA exonuclease activity (18); 3'-5'-DNA exonuclease activity (11)
